cell proliferation involved in kidney development
Gallus gallus, Gene Ontology annotations

The multiplication or reproduction of cells, resulting in the expansion of the population in the kidney.

Identifier: GO:0072111
Parent terms: is a cell population proliferation; part of kidney development
Child terms with annotated genes: glomerular mesangial cell proliferation (1); kidney mesenchymal cell proliferation (2); mesenchymal cell proliferation involved in ureteric bud development (2); cell proliferation involved in metanephros development (4)
Aspect: biological process
Evidence codes: IEA electronic annotation

Genes annotated directly (1):
- OSR1 (odd-skipped related transciption factor 1): involved in, IEA

Further genes annotated to more specific terms (5):
- BMP2 (bone morphogenetic protein 2)
- GPC3 (glypican 3)
- PDGFRB (platelet derived growth factor receptor beta)
- SHH (sonic hedgehog)
- BMP7 (bone morphogenetic protein 7)
